ZNF81 (Homo sapiens): relations recorded in curated interaction databases

ZNF81 interacts with CEP19 (BioGRID) [PMID 32296183]; KLHL40 (IntAct/BioGRID) [PMID 28514442, 33961781]; TRIM28 (BioGRID) [PMID 33961781]; TRIM39 (BioGRID) [PMID 33961781]; VIRMA (BioGRID) [PMID 29507755].